Organism: Homo sapiens
Source: Harmonizome dataset DISEASES Text-mining Gene-Disease Association Evidence Scores
Set type: disease
Association: gene-disease associations from automated text-mining of biomedical literature
Measurement: association by text-mining

Genes (212):
CD4, GIMAP5, IL7, MBTPS1, CD19, IL2, CD52, S1PR1, ADA, CD79A, IL7R, FOXP3, NCAM1, RAG1, DOCK8, SPHK2, GOT1, GOT2, CRP, CD69, RAG2, S1PR5, HLA-DQB1, LCK, ALB,
GIMAP1, TNF, CD44, CD5, B3GAT1, PNP, FASLG, BBX, ALPG, ALPP, GIMAP4, ALPL, ANXA5, IL2RG, ATP6V0E2, MAGT1, JAK3, UNC119, TTC7A, IL2RA, IL6, IFNA1, ITGAM, CD27, IFNB1,
NHEJ1, CXCR4, CCR7, CD34, F3, IL21, CD40LG, GIMAP8, IGHV3-13, TLR7, CD3G, CXCL10, GIMAP7, POMC, CD38, LAT, TNFRSF1A, MTOR, IL1B, ZNF467, SPNS2, GIMAP6, PMEL, ATMIN, IRX2,
FYN, ITGAL, PIK3CD, AHCY, IZUMO1R, CSF2, GATA2, CXCL12, IL15, CD8A, CACNA2D4, IL10, CD55, DCLRE1C, LCLAT1, ITGAE, CCL21, KIF16B, TLR9, F2, ATM, HIVEP3, DNTT, WAS, IL4,
SEPTIN1, LILRA4, SELL, TFRC, BCL6, LRBA, TRAC, AFF2, B2M, LCP2, CCR5, DNMT3B, TNFSF13B, HLA-B, CORO1A, CDAN1, S1PR3, ALYREF, CTLA4, CD46, PGM3, IFNAR2, CHD7, CDA, SLC20A1,
MYSM1, BCL2L11, CUTA, CD22, HLA-DRB1, ICAM1, AGAP3, DEXI, TNFRSF1B, F8, MDC1, SELENOK, STAT5B, GGT1, CABIN1, VILL, LTA, LIG4, INS, CD59, TRIM37, HLA-C, NLRP5, TNFSF10, AACS,
HBA2, CD86, BCL2L1, PTPRC, CD276, NDUFAB1, ONECUT1, IRGM, TGFB1, KLF2, YIPF2, SPHK1, IL1A, CD40, WWP2, HBA1, TNFRSF13C, BCL2, TLE4, CCL5, CASP3, PASK, OR3A1, NPY, PRF1,
THY1, LAIR1, EGFR, MCF2, IL18, PGA3, DCK, PGA4, NELFCD, GUSB, TPP2, PAK2, MAGEE1, CSF3, TM4SF1, IL12B, CD24, DHODH, TRIM28, BTK, ATG3, SIRT6, FCER1G, FCGR2A, AKT1,
KNL1, MARK1, GAS7, GFI1B, ATAD3C, LRRC4C, KLRA1P, LYZ, IGF2, VAV1, CCL17, KLRG1

Gene list: lymphopenia
A leukopenia that is the condition of having an abnormally low level of lymphocytes in the blood. (Human Disease Ontology, DOID_614)
